Set: respiratory function tests
Species: Homo sapiens
Database: Harmonizome dataset GAD Gene-Disease Associations
Description: Measurement of the various processes involved in the act of respiration: inspiration, expiration, oxygen and carbon dioxide exchange, lung volume and compliance, etc. (Experimental Factor Ontology, EFO_0003892)
Set type: disease
Association: gene-disease associations curated from genetic association studies
Measurement: genetic association by data aggregation from genome-wide association and other genetic association studies

Genes (146):
- ZW10 (zw10 kinetochore protein)
- PRUNE2 (prune homolog 2 with BCH domain)
- EGFR (epidermal growth factor receptor)
- DOCK4 (dedicator of cytokinesis 4)
- TENM2 (teneurin transmembrane protein 2)
- LRRC49 (leucine rich repeat containing 49)
- RPH3A (rabphilin 3A)
- RBFOX1 (RNA binding fox-1 homolog 1)
- CCDC38 (coiled-coil domain containing 38)
- PKN2 (protein kinase N2)
- M1AP (meiosis 1 associated protein)
- SLC24A3 (solute carrier family 24 member 3)
- JAM2 (junctional adhesion molecule 2)
- SNTG1 (syntrophin gamma 1)
- CADM1 (cell adhesion molecule 1)
- MICB (MHC class I polypeptide-related sequence B)
- DPP10 (dipeptidyl peptidase like 10)
- KCNJ6 (potassium inwardly rectifying channel subfamily J member 6)
- ZSCAN31 (zinc finger and SCAN domain containing 31)
- BTBD16 (BTB domain containing 16)
- KCNH7 (potassium voltage-gated channel subfamily H member 7)
- ZFYVE28 (zinc finger FYVE-type containing 28)
- DLG1 (discs large MAGUK scaffold protein 1)
- LRP1 (LDL receptor related protein 1)
- HNRNPLL (heterogeneous nuclear ribonucleoprotein L like)
- ADAM19 (ADAM metallopeptidase domain 19)
- ITGA1 (integrin subunit alpha 1)
- CHRNA3 (cholinergic receptor nicotinic alpha 3 subunit)
- ARMC2 (armadillo repeat containing 2)
- PTCH1 (patched 1)
- PROM1 (prominin 1)
- NEDD4L (NEDD4 like E3 ubiquitin protein ligase)
- PPP1R14C (protein phosphatase 1 regulatory inhibitor subunit 14C)
- EYA2 (EYA transcriptional coactivator and phosphatase 2)
- MYO16 (myosin XVI)
- PBRM1 (polybromo 1)
- OPCML (opioid binding protein/cell adhesion molecule like)
- MMP15 (matrix metallopeptidase 15)
- TPO (thyroid peroxidase)
- CLSTN2 (calsyntenin 2)
- RARB (retinoic acid receptor beta)
- LIPF (lipase F, gastric type)
- BRD10 (bromodomain containing 10)
- THSD7A (thrombospondin type 1 domain containing 7A)
- SLC18A2 (solute carrier family 18 member A2)
- CCDC174 (coiled-coil domain containing 174)
- GSTCD (glutathione S-transferase C-terminal domain containing)
- ANKRD2 (ankyrin repeat domain 2)
- TRPM7 (transient receptor potential cation channel subfamily M member 7)
- ADRA1D (adrenoceptor alpha 1D)
- TRIM71 (tripartite motif containing 71)
- CHRM3 (cholinergic receptor muscarinic 3)
- LAMA1 (laminin subunit alpha 1)
- ADGRL4 (adhesion G protein-coupled receptor L4)
- TENM4 (teneurin transmembrane protein 4)
- ANKRD7 (ankyrin repeat domain 7)
- KYAT3 (kynurenine aminotransferase 3)
- ATP10B (ATPase phospholipid transporting 10B (putative))
- OSBPL6 (oxysterol binding protein like 6)
- PTPRD (protein tyrosine phosphatase receptor type D)
- SLC27A6 (solute carrier family 27 member 6)
- AUH (AU RNA binding methylglutaconyl-CoA hydratase)
- ABCA13 (ATP binding cassette subfamily A member 13)
- RCSD1 (RCSD domain containing 1)
- MFAP2 (microfibril associated protein 2)
- IGF1R (insulin like growth factor 1 receptor)
- PHEX (phosphate regulating endopeptidase X-linked)
- GEMIN5 (gem nuclear organelle associated protein 5)
- CLCA1 (chloride channel accessory 1)
- NRG3 (neuregulin 3)
- WWOX (WW domain containing oxidoreductase)
- SYT1 (synaptotagmin 1)
- SOX30 (SRY-box transcription factor 30)
- THSD4 (thrombospondin type 1 domain containing 4)
- LRMDA (leucine rich melanocyte differentiation associated)
- CFAP47 (cilia and flagella associated protein 47)
- EFHC1 (EF-hand domain containing 1)
- HSF2 (heat shock transcription factor 2)
- ASB1 (ankyrin repeat and SOCS box containing 1)
- CRACD (capping protein inhibiting regulator of actin dynamics)
- RPS6KA2 (ribosomal protein S6 kinase A2)
- ATP12A (ATPase H+/K+ transporting non-gastric alpha2 subunit)
- PTCHD1 (patched domain containing 1)
- SNRPN (small nuclear ribonucleoprotein polypeptide N)
- ABHD12B (abhydrolase domain containing 12B)
- GRM1 (glutamate metabotropic receptor 1)
- CAST (calpastatin)
- BTRC (beta-transducin repeat containing E3 ubiquitin protein ligase)
- ZKSCAN4 (zinc finger with KRAB and SCAN domains 4)
- CADM2 (cell adhesion molecule 2)
- AGBL4 (AGBL carboxypeptidase 4)
- DNMT3B (DNA methyltransferase 3 beta)
- MCC (MCC regulator of Wnt signaling pathway)
- PRSS35 (serine protease 35)
- PAX3 (paired box 3)
- GLIS3 (GLIS family zinc finger 3)
- MTHFD1L (methylenetetrahydrofolate dehydrogenase (NADP+ dependent) 1 like)
- SYT9 (synaptotagmin 9)
- EIF4ENIF1 (eukaryotic translation initiation factor 4E nuclear import factor 1)
- HTR4 (5-hydroxytryptamine receptor 4)
- MAST2 (microtubule associated serine/threonine kinase 2)
- MAP10 (microtubule associated protein 10)
- GSTO2 (glutathione S-transferase omega 2)
- ITPR1 (inositol 1,4,5-trisphosphate receptor type 1)
- LIPM (lipase family member M)
- FUT9 (fucosyltransferase 9)
- SERINC1 (serine incorporator 1)
- CDH13 (cadherin 13)
- MECOM (MDS1 and EVI1 complex locus)
- MARCHF1 (membrane associated ring-CH-type finger 1)
- PDE4DIP (phosphodiesterase 4D interacting protein)
- DAAM2 (dishevelled associated activator of morphogenesis 2)
- SNX9 (sorting nexin 9)
- CDC123 (cell division cycle 123)
- DNAH6 (dynein axonemal heavy chain 6)
- ARB2A (ARB2 cotranscriptional regulator A)
- CCDC91 (coiled-coil domain containing 91)
- COL1A2 (collagen type I alpha 2 chain)
- SLC44A1 (solute carrier family 44 member 1)
- WHRN (whirlin)
- FOCAD (focadhesin)
- ZKSCAN3 (zinc finger with KRAB and SCAN domains 3)
- ANKRD44 (ankyrin repeat domain 44)
- SOBP (sine oculis binding protein homolog)
- FBXL7 (F-box and leucine rich repeat protein 7)
- AGER (advanced glycosylation end-product specific receptor)
- DSCAM (DS cell adhesion molecule)
- FHIT (fragile histidine triad diadenosine triphosphatase)
- ADGRG6 (adhesion G protein-coupled receptor G6)
- FAM13A (family with sequence similarity 13 member A)
- PDZD2 (PDZ domain containing 2)
- TNS1 (tensin 1)
- MOB3B (MOB kinase activator 3B)
- MSANTD3 (Myb/SANT DNA binding domain containing 3)
- NHLRC2 (NHL repeat containing 2)
- INTS12 (integrator complex subunit 12)
- MOXD1 (monooxygenase DBH like 1)
- ADARB1 (adenosine deaminase RNA specific B1)
- CFDP1 (chromatin remodeling protein CFDP1)
- XIRP2 (xin actin binding repeat containing 2)
- LINGO2 (leucine rich repeat and Ig domain containing 2)
- SPATA13 (spermatogenesis associated 13)
- ATXN7 (ataxin 7)
- PPHLN1 (periphilin 1)
- ATRNL1 (attractin like 1)
- LMX1A (LIM homeobox transcription factor 1 alpha)
